Anemia
Homo sapiens, Harmonizome dataset DISEASES Curated Gene-Disease Association Evidence Scores 2025

A reduction in the number of circulating erythrocytes or in the quantity of hemoglobin. (Experimental Factor Ontology, EFO_0004272)

Set type: disease
Association: gene-disease associations by integrating evidence from manual literature curation
Measurement: association by literature curation

Genes (94):
AMN, RPS15, ALAS2, RPL31, FANCM, RPS27A, ATRX, ABCB7, HFE, CUBN, RPL36, TRNT1, RPS15A, PALB2, ATP11C, HEATR3, ADA, BPGM, SEC23B, EPB41, G6PD, RPL35, GPI, UBE2T, FANCD2,
HBA1, KCNE5, EPB42, RACGAP1, GCLC, GSS, GSR, GATA1, RPS7, RPL27, RPL26, ACSL4, LPIN2, SLC2A1, RFWD3, FANCF, HBA2, VPS4A, SLX4, RPS10, RPS17, RPS19, RPL15, RPL11, RPL18,
ALDOA, BRIP1, TSR2, SLC4A1, HK1, MAD2L2, KCNN4, RPS26, RPS27, RPS24, AMMECR1, TPI1, FANCI, XRCC2, SPTA1, FANCG, FANCE, FANCC, FANCB, FANCA, FANCL, RPS28, RPS29, ERCC4, CPOX,
PIEZO1, ANK1, RAD51, SPTB, HBB, BRCA1, BRCA2, CDAN1, RPL35A, SLC19A1, PGK1, CD59, RPL5, KLF1, RAD51C, PKLR, AK1, RHAG, KIF23
